# Cell surface interactions at the vascular wall

Organism: Homo sapiens
Source: Harmonizome dataset Reactome Pathways 2014
Set type: pathway

Genes (99):
SELP, LYN, SLC7A8, F2, HRAS, SLC7A9, L1CAM, PF4, SIRPA, GRB2, JAML, CEACAM8, FN1, ITGAM, PIK3CA, NRAS, ITGAX, PROCR, PIK3CB, CAV1, ATP1B1, SHC1, PTPN6, BSG, PROC,
GAS6, SLC16A1, GRB7, ITGB3, CD2, ANGPT1, PIK3R2, SLC7A10, SLC3A2, PPIL2, ITGAV, PROS1, ATP1B2, GP6, SELPLG, CD84, JAM2, F11R, ITGAL, FCER1G, DOK2, ITGB2, CEACAM6, PLCG1, MAG,
GRB14, SOS1, ANGPT2, CD58, GLG1, CXADR, MMP1, APOB, TREM1, PTPN11, SELL, CEACAM1, SPN, ATP1B3, SLC16A8, ESAM, KRAS, CD177, SLC7A11, ITGA3, ITGA5, ITGA6, TEK, PECAM1, CD47,
SLC7A7, SLC7A6, INPP5D, CD44, SLC16A3, SELE, CD48, FYN, PPIA, ITGA4, ITGB1, PF4V1, ANGPT4, LCK, SRC, MERTK, SLC7A5, OLR1, SIRPG, YES1, JAM3, PIK3R1, THBD, CD244

Link: http://www.reactome.org/PathwayBrowser/#/R-HSA-202733
